Transcription factor: ZHX3 (zinc fingers and homeoboxes 3)
Species: Homo sapiens
Database: ChEA3 tissue library, lung
Content: genes co-expressed with the factor in samples of this tissue

Co-expressed genes (299):
TRAM2, ZBTB47, MAP4, EVC, NDST1, PCDHGB7, PTPRG, MICAL2, CAVIN1, PARVA, ZC3H7B, KIRREL1, SHC3, BACE1, APBB2, ARHGEF17, ATP2B4, CLIC4, EIF2AK4, LRP1, EPG5, TIMP2, GPR176, NOTCH2, FBN1,
DDR2, KIF1C, ADD1, NES, SYDE1, MRC2, SH3RF3, FERMT2, CNN3, ATP8B2, KANK2, ADGRA2, FBLN5, HEG1, GAS6, DKK3, CTIF, ZCCHC24, SEPTIN8, ADAMTS2, SCARF2, EFEMP2, CSPG4, EHD2, PALM2AKAP2,
TMTC1, MXRA8, CCDC50, SLC12A4, PCDHGC3, ZFYVE9, PEA15, COL16A1, SAMD4A, FRMD6, ARHGEF40, TBX5, STARD13, RAB23, TBC1D2B, LTBP2, MXRA7, JCAD, TUBB6, SSC5D, TBX2, RP11-1166P10.1, C14orf132, EDIL3, MMP14,
RBFOX2, MMP2, IL6ST, NPR2, AMOTL1, SPECC1L, CALD1, TPM4, FBXL7, NFIX, FN1, CLMP, SASH1, RGMB, DAAM2, EPB41L2, SEPTIN11, KIF13A, SVEP1, DCTN1, PHLDB1, COL6A2, FSTL1, LAMB2, PRICKLE2,
FOXL1, COL12A1, SH3PXD2A, EMILIN1, GALNT5, EXT1, SMURF2, MRAS, ANKRD13A, TAGLN, TMEM47, RPS6KA2, SMTN, MARVELD1, SMG6, SLC39A13, RECK, SNTB2, FLNC, LSS, COL6A3, AOX1, MYH10, CDK15, PKD2,
NTF3, WNT5A, WLS, RIC1, SNX19, TRAK2, SYNE3, ITGA5, UACA, COL13A1, CSDC2, LAMA4, PCDHGC5, TLN2, TSHZ3, GNB4, FAM114A1, HTRA1, LAMA2, CRIM1, PXDC1, NXN, EVI5L, THBS1, P3H3,
LTBP1, CEP170, GNA11, GPSM1, LOXL1, SPTAN1, MYLK, DIP2C, MYL9, MYO1C, WNT5B, HOXB4, YAP1, SEPTIN10, ARSJ, RBMS2, LOX, PTPN21, CHRM2, FARP1, TEAD1, CORO2B, OSR1, AC008522.1, FAP,
TLN1, SLC2A10, PCDHGB5, HOXB3, PALLD, PIP5K1C, CNTNAP1, MGAT5, DCHS1, DDAH1, PPM1F, MTCL2, MFGE8, CACNA1C, AHNAK, PCOLCE, PRKG1, SIK2, ASAP3, TACC1, DNAJC13, DENND2A, ARHGAP21, SELENON, HIPK2,
GJC2, ARHGEF25, CDH13, AFF4, SYNC, NAV1, B3GNT9, PARD3B, COL6A1, PXDN, COL5A1, GREM1, RRBP1, ANXA6, COL1A2, SNX33, ZSWIM8, EVI5, LRCH2, WWC2, PCDHGA9, CNRIP1, ITGBL1, CPED1, PAM,
ZNF106, CCDC80, PAFAH1B1, ZBTB4, CLIP3, LMOD1, SPEG, FYCO1, DLC1, DLG4, PRRX1, TAOK2, ZMIZ1, SKI, MAP1A, SH3D19, ANO4, WASHC2A, IGF2R, FILIP1L, EOGT, ATP10D, NFIC, FIBIN, ADAMTSL1,
DOCK1, PRKACA, SNX18, ZDHHC8, TANC1, ARHGAP23, DAB2IP, PCDHGB4, GBF1, COL4A2, PLXNA1, SERPINH1, PDZRN3, COL5A3, ZFTA, SSTR1, IRAG1, SCN9A, FKBP9, PDGFRB, TNS2, FZD4, BAALC, C5orf24, SVIL,
KLHL29, PLEKHM2, MOCS1, SGIP1, ADAMTS1, PTPN14, ADCY6, PCDHGB3, COL1A1, CTTNBP2NL, PCDHGA7, FST, BNC2, ADAMTS7, SCARA3, MCAM, LAMP1, AC013461.1, SNAI2, TRIM44, APC, NCKAP5L, SH3PXD2B, SPARC
